Organism: Homo sapiens
Source: RegNetwork

Targets (1):
- BRCA1 (BRCA1 DNA repair associated)

Regulator: ZNF423 (zinc finger protein 423)
